Organism: Homo sapiens
Source: Harmonizome dataset GeneSigDB Published Gene Signatures
Set type: PubMedID
Association: gene-PubMedID associations by PubMedID of publication reporting gene signature
Measurement: association by data aggregation

Genes (33):
FECH, ATP8B1, ZNF532, BCL2, LAIR1, LILRA5, LMAN1, ALPK2, ZCCHC2, CDH7, CNDP2, ST8SIA3, TTYH1, NEDD4L, MALT1, RAX, CCBE1, PHLPP1, LILRA4, NARS1, LENG9, ONECUT2, CPLX4, DOK6, SEC11C,
DIPK1C, CDC42EP5, LENG8, LAIR2, CNDP1, PMAIP1, LILRA3, GRP

Gene list: 17426248-TableS2a
Study: PMID:17426248
Link: http://genesigdb.org/genesigdb/signaturedetail.jsp?signatureId=17426248-TableS2a
